cytosolic proteasome complex
Mus musculus, Gene Ontology annotations

A proteasome complex found in the cytosol of a cell.

Identifier: GO:0031597
Parent terms: is a proteasome complex; part of cytosol
Aspect: cellular component
Evidence codes: IEA electronic annotation; ISO sequence orthology; ISS sequence or structural similarity

Genes annotated directly (3):
- Ide (insulin degrading enzyme): part of, ISO
- Ubqln4 (ubiquilin 4): colocalizes with, ISS; IEA; ISO
- Uchl5 (ubiquitin carboxyl-terminal esterase L5): part of, ISO

Genes annotated directly: part of, ISO; IEA (4):
Psmc4, Psmc5, Psmc6, Psmd14
